paraferritin complex
Gallus gallus, Gene Ontology annotations

A cytoplasmic protein complex that contains integrin, mobilferrin and a flavin monooxygenase, is capable of reducing Fe(III) to Fe(II) utilizing NADPH, and is involved in iron transport. Fe(II) is required in the cell as the substrate for ferrochelatase in the synthesis of heme.

Identifier: GO:0070826
Parent terms: is a protein-containing complex; part of cytoplasm
Aspect: cellular component
Evidence codes: IEA electronic annotation

Genes annotated directly (1):
- SLC11A2 (solute carrier family 11 member 2): part of, IEA
